Organism: Homo sapiens
Source: Harmonizome dataset Roadmap Epigenomics Cell and Tissue Gene Expression Profiles
Set type: cell type or tissue
Association: gene-cell type or tissue associations by differential expression of gene across cell types and tissues
Measurement: gene expression by RNA-seq

High expression (898):
NIBAN3, SLC9A5, CD79A, VPREB3, PLEKHO2, BANK1, TLR9, CYBC1, EGLN2, USF1, SOWAHD, CD72, EXOC3L1, LAMTOR4, NADK, FHOD1, KIF17, GDPD5, RGL2, UNC93B1, CSK, DDX39A, ATG16L2, TNFRSF13C, ARHGAP4,
FES, GSDMD, DOK3, CD79B, PAOX, PITPNM3, RGS19, FDXR, SHANK3, SWSAP1, PTPRCAP, MTG1, VOPP1, ORAI2, KANK3, VASP, IMP3, LMAN1L, SWAP70, HMOX1, STK11, MICALL2, IL34, HOMER3, ARFRP1,
HLA-DOB, SDHAF1, DUS2, BRICD5, ITPA, RABEP2, PRR5, TRAPPC6A, SLC45A3, MIIP, TRIR, TRPM2, NCF1, GRB2, ARPC4, PTPN18, NOS3, SEMA7A, GGA1, PTPN6, TOR3A, DOK1, PDLIM2, GCA, PDE2A,
CYBA, OGFR, LTB, OAZ1, GRAP, C1orf220, SIPA1, STARD3, CIAO3, P2RX5, ARAP1, CDC37, TFEB, ZNF707, HK3, TP53I13, AP2A2, REX1BD, KAZN, MXD4, ANKDD1A, SNX17, TAF1C, TMEM259, OXLD1,
TIPE1, PWWP2B, APOBEC3D, RAB24, VHL, TELO2, HVCN1, CCDC88B, SIGLEC11, QRSL1, ALDH16A1, CDK10, CTNNBL1, PNKP, PSMB9, ARFGAP1, SH3BP2, PPP1R35, RGS14, HEXD, ROPN1L, TREX2, ENGASE, EXD3, AP5Z1,
APOBEC3F, NPL, U2AF1L4, TRIM65, PRICKLE4, RHOT2, CCDC61, PSMB10, HAGHL, CAPN10, PLEKHO1, ANTKMT, PCED1A, TCIRG1, SLC15A3, MXD3, SNRNP70, RUFY1, PLEKHG1, ABHD6, ARHGAP17, MAMSTR, ABLIM2, NPDC1, NAA38,
PLCG2, DRAM2, OSTF1, SCN11A, JTB, EGFL7, NEK8, PRPF31, KAT2A, FAAP100, PARP10, AFAP1L2, LAT2, TBC1D9, TOMM6, IRF3, NEIL2, SP140, FAM43A, METTL18, IRF7, NME3, CDK3, MBD3, IRF5,
ABTB1, TBC1D22A, CD40, TRMT1, TNFRSF4, ZNF688, CCDC85B, PSME2, INO80E, CSNK1G2, P2RY6, INPP5B, LYL1, STAG3, PIK3AP1, MIER2, ARPC3, AIF1L, TRMT2A, CHKB, EHBP1L1, PSME1, SNAPC4, CDK5RAP3, MIA,
NFKBIE, CNPY3, RAD9A, TAFAZZIN, SIRT7, TLR6, DRG2, TMSB4X, CLASRP, NUDT18, ZNF564, HECW2, RNF135, PKN1, CDPF1, PEX39, INO80C, HBA2, RBM6, ACP5, JDP2, BAX, ZNF500, TTC21A, GNG11,
UBE2J2, PLEKHG5, NR1H3, CORO1A, SPSB3, OGFOD2, HAUS7, ARHGAP25, SCAND1, VPS9D1, PPP1R12C, PSTPIP2, CCDC78, TAF6L, LIMS2, CCS, THEMIS2, ABCA7, ARPC1B, IL9R, UTP3, MPLKIP, ACTR1B, SPOUT1, POLD4,
MEPCE, EEF1D, SEPTIN1, SNX8, TEPSIN, PRR5L, TMPRSS9, SCO2, HLA-DPB1, ANKRD10, CLEC3B, CTSZ, OTOA, BABAM1, EAF2, RPIA, ARL16, ZBTB46, ACCS, POLM, SAMD11, WASH6P, TRADD, CARD8, PLEKHA2,
FAM193B, RHOBTB2, FAU, CCDC154, C19orf38, NAGK, BLVRA, STAB1, ZNF692, COTL1, SGSM3, PSMD13, BRMS1, ZFTRAF1, PAXX, STAC3, RHBDF2, EXOSC7, MYO1F, MAP4K1, TBCC, SNX2, ZBTB17, MAN2C1, MDFIC,
TIFA, GRK2, ADCK5, HYAL2, RILPL2, LSM7, MMP25, ARL6IP4, BORCS6, AGER, CFP, C19orf25, HDDC3, ATAD3B, PCBP3, TRIM69, CTBP1, PDE6G, SMIM14, ABCB4, PSMB8, APOBEC3G, CRCP, PVRIG, BCAS4,
MYO7B, CENPT, HBA1, ACAP1, PPP1R18, PLEKHF2, HSD17B6, TEX35, SLC12A9, HLA-DMB, CLK2, IRF2, CEPT1, SH2B2, CDK9, TBC1D10C, ADAM28, E4F1, IFFO1, C2CD2, BLOC1S2, OSCAR, OPRL1, MAFB, PMVK,
IKBKB, FBXL15, CCDC22, TMEM203, MED18, CIB1, AIP, EXOC3L2, SEL1L3, RENBP, AUP1, CLEC4A, SLC17A9, C8orf58, TSC22D4, KLHL17, RNASEH2C, ZKSCAN4, ANKRD13D, EFHD2, SYMPK, ARHGAP9, VMA22, NT5C, SKAP2,
EML3, HLA-A, SELENOH, RMDN2, ARPC5, NPFF, RELB, ATG4C, CXXC1, GM2A, CAMKK2, ST20, LIPT1, BATF3, CCDC106, ZBTB48, TBXAS1, TRMT112, ITIH3, TUT1, ITGAX, NOD1, SPIN2B, ZDHHC18, SCARF1,
TNFAIP8, RINL, BEND5, FLYWCH2, NHLRC4, RAPGEF5, DCAF15, RELT, IFI27, LYN, SART1, GPBAR1, HHEX, HLA-DMA, CCDC12, PIH1D1, CIRBP, DNPH1, SLC11A1, SERPINB6, RALGPS2, EIF3G, C16orf86, LY96, PRAM1,
IL15, SNAI3, ATG4B, UBA7, OSGEP, SUSD3, ADPRH, ZGPAT, NUBP2, RECQL5, GBP1, KBTBD8, NECAP2, NFATC1, CARMIL2, TRAF2, UBE2L6, ETS2, MRM2, ANKS3, RAPGEF3, SNX10, DNAJC14, HMGN2P42, INTS11,
HMGN4, RXRB, SNCG, U2AF2, CCM2, RELL2, CLCN7, CDRT15P3, ARSA, MAN2B1, SLC2A6, DPH7, CXCL1, GIGYF1, KLHDC4, USF2, RRP7A, RASIP1, MGAT1, GMIP, FCRLB, PALD1, UBE2J1, GRK6, NEURL4,
CCDC137, C6orf62, SHC2, MAT2B, ZNF76, CASKIN2, DCK, METTL23, ANAPC16, ZNF837, EHD1, CYB561A3, KDM4B, CUTC, ZNF212, TSPAN33, PIDD1, PSTPIP1, CRYGS, PGBD2, TYMP, TNIP1, TMC6, INPP5E, BTNL9,
DAZAP1, TYSND1, ENTR1, SNAP23, TBKBP1, SLC49A3, NABP1, PRR22, FUOM, RNF166, DBNL, PCSK6, DENND1C, EMID1, ARHGAP45, RNF31, FGR, GAK, POLL, PPOX, NOP53, D2HGDH, TNFRSF25, MIB2, KCNJ5,
SH2D3C, ARRDC1, SSBP4, MLKL, NMI, CEP250, LSM6, AMDHD2, RNF113A, GPSM3, TSSC4, SCNN1D, NFE2, LIMD2, ZNF830, MUM1, ACSF3, MAMDC4, MAP4K2, MBD4, ADAP2, CIMAP1B, GIPC2, INKA1, CMKLR1,
BRK1, FASTK, LYSMD2, MOB3C, BIN1, UBTF, CGAS, IFI35, DENND4B, RAC2, WAS, LUC7L, PLA2G4C, MITD1, PLCB2, MUS81, PPAN, FANCF, BTN2A1, NFKB2, CBFA2T3, EME2, APH1A, NAA10, ZBTB22,
GHDC, MCOLN1, GSAP, GEMIN7, RNF146, SIRPB1, MAP3K11, RASAL3, MRM1, FCGRT, TMEM175, PILRB, SBNO2, TRAPPC14, TNFAIP2, CPLX1, RPH3AL, SPI1, ISG20, NAPSA, PILRA, CCDC9, B3GAT3, P2RX6, PAPLN,
TRIM26, ARHGAP27, ZNF513, PRKD2, GGA2, CLIC2, BMF, MED7, FAM174C, RAG1, PRIMPOL, SYCE1L, ZGLP1, TRIM21, BORCS7, TMC8, HYAL1, ATXN7L3, TMEM86B, ACBD4, TFPT, MTA2, SYVN1, MPZ, HSH2D,
BLOC1S4, UQCC3, KRABD4, ANXA2R, SUGP1, UPF1, SAP25, PPP6R1, INCA1, DPP7, ICAM3, CCNQ, C1orf162, LRRC70, ARRDC1-AS1, QTRT1, SH2B1, SHKBP1, RASGRP2, PRCD, TNIP2, FRAT1, HLA-DPA1, DENND3, PLEK,
SPG7, DTNBP1, NOSIP, IER5, CCDC32, PFDN5, MED4, RPP25L, ZNF296, PNLDC1, PATL2, RAB37, FAM209B, STAT2, RAB20, TMEM134, JAK3, UCP2, ZMAT2, USE1, ARHGAP30, ARHGEF18, ZC3H12D, PPAN-P2RY11, PRKRIP1,
STK11IP, ZSWIM7, ZNF524, APRT, RNASET2, IFNAR2, STAT6, SPSB2, PARP14, NFKBID, SP110, THOC6, PANK2, TYK2, CARD11, ATP2A3, MPG, ANGEL1, MAP2K7, SLC25A39, CD163L1, LIME1, CD2BP2, COMMD6, LYRM4,
EIF4EBP3, HAUS5, NLRC5, GPATCH11, ARHGEF1, BACC1, UFSP1, DAXX, PRKCD, STX4, TAOK2, PPM1F, SULT1A3, PHRF1, SH3BGRL, LGALS9, LRCH4, INPP5D, CPT1B, TMEM219, IFI30, ASB9, HCLS1, NCF2, ZNF75A,
CTSS, UNC119, CTSD, RASSF1, NHERF2, ZNF691, IFITM10, PSMG3, SKIC2, SMARCD2, HLA-C, KPTN, SP140L, HLA-F, CD74, TRAPPC2L, DUS3L, FERMT3, REXO1, CWF19L1, TARBP2, ZNF879, KLHL36, ARFGAP2, ACTR2,
RGL1, WTAP, GNG7, PYCARD, NRROS, LSM10, STUB1, MYO7A, AGFG2, VMO1, LRSAM1, MYO15B, WHR1, PHKG2, KRI1, TRIM11, ZNF589, AKNA, MAPK11, RFX5, SLX1A, PPP1R14A, SYNGR2, GPATCH3, TM4SF19,
DUS1L, ITGAE, UAP1L1, POU2F2, SDCBP, LRRC56, C19orf73, FSCN2, PUS1, ATP6V1G1, HAVCR2, TRAF5, VCPKMT, LAMC3, C1orf115, PEX6, CHMP6, CARD6, PIP4P1, SAP30BP, BRAT1, SMG9, UBXN11, LPAR5, UBXN1,
FAM156B, GZMM, CAPS, YJU2B, SNX11, TTC7A, ANAPC2, HEMK1, RDH16, TMCO4, LSP1, DUT, ARHGEF40, MYO1G, NLRC3, PLEKHJ1, B4GALT7, WDR97, WHRN, FCER1G, CCDC159, CD68, RNASEH2B, HCST, ZNF783,
TRAFD1, NPM2, ZNF276, KAT5, ACTL10, CD36, FCHSD1, ACRBP, UCKL1, GMFG, PISD, FLOT2, PTP4A3, NDOR1, COMMD8, UNC13D, IFI44, SULT1A4, IKBKE, PGGHG, ECH1, ARRB2, LRRC45, ITGAL, TRIM6-TRIM34,
APBB3, MUTYH, MIR3654, NRL, RHOH, ARMC5, SCX, APOBR, ARHGDIB, EEF1B2, B3GALT4, LMNTD2, CPM, NSUN5, WDR81, HLA-DRB1, TREX1, SPATA13, CYTH1, CDK11A, PRR14, ULK3, ANGPTL6, PLAC8, CC2D2B,
PGS1, CCDC28A, GFOD2, BTG1, TAP1, CARD9, DEDD2, IKBKG, TEP1, LPAR6, NEIL1, PCED1B, UBXN6, CHMP7, ZNF75D, MFNG, UBE2Q1, SERTAD3, FAM156A, HDAC10, BLVRB, PROCA1, MTMR14

Low expression (660):
MAP7D2, DPCD, SLC49A4, PHGDH, OSCP1, ESYT3, CYB5D1, FBXO36, CTH, PLA2G12A, FBXO27, ATP7B, B4GALT6, SH2D6, PDZD8, FAM13A, LRP6, ZDHHC9, ACVR1C, ATP2A2, MYH10, RAD21-AS1, SLC11A2, SLC2A12, GNAQ,
PIH1D2, CPD, PPME1, PGAP1, SC5D, NOMO1, KIAA1549, CMYA5, EPB41L5, CMTM4, PHLPP1, SPDEF, ERLIN2, CCDC171, FNTB, TAGLN3, CSTPP1, ATRN, TRIM9, CERS6, BPNT2, CNNM2, ANO10, ARHGAP21, NAA35,
STAU1, KPNA6, SPATA17, USP54, FANK1, SLC20A2, MAST2, CHRNA5, CSNK2A2, SLC37A3, STK32B, MRTFB, TMEM97, ATP2C1, GPR107, MDH1B, LRRC8E, NOMO3, KIAA1958, ALG9, ADGRA3, GNRH2, DCAF10, ANKRD17, ATP1A1,
P4HA3, NF1, LEPR, PRKCG, C16orf46, ELOVL6, EFCAB6, MAGI3, GFPT1, CDC14B, MLLT11, CSPG5, PLEKHA5, FBXL2, KIDINS220, DEPDC4, ZNRF3, TUFT1, DRC10, SLC39A9, PPP2R3A, EXOC6B, NANOS1, PDP2, ARG2,
TTLL5, SEC31A, ZCCHC14, MTFR1, ALMS1, PKP4, SPA17, GPC5, DYNC2H1, FAM168A, DBNDD1, KIF1B, NOMO2, CAMK2N2, DLG5, DYM, ACVR1, STAM, SIK2, ZC3H14, CRMP1, ASAH2, HNRNPLL, ZFYVE9, UBAP2,
GPR143, PC, TTC39A, CFAP210, ERC1, LMBR1, HLCS, IPO9, TMED7, FKBP14, HIPK1, TMEM237, ANO6, SH3RF2, DROSHA, FST, IFT122, SERAC1, TFG, ADORA2B, TMEM245, ZNRF1, DSG2, ARHGEF33, TEKT3,
PIP4K2C, C22orf23, FSIP1, KANK1, HSPA4L, ATF7, IKZF4, AHCYL2, ASAH2B, BTD, MBTPS2, PEX13, ATF6, XPR1, L2HGDH, SPAG9, WDR31, SMURF1, GPR3, VWA8, TM9SF4, GSTO2, RFX2, DCBLD2, VANGL1,
PNMA8A, EIF3CL, SEC14L2, CDKL5, GNAT2, TMED10, ARHGAP32, LPCAT3, CANX, MELTF, ACER2, SOHLH2, RAB15, OSBP, LMO7, BDNF, FNDC5, NPC1, EXD2, ATXN2, SEMA4G, MMGT1, BCL9, TUB, LCA5L,
LMLN, APOOL, UBE4B, TMEM232, NT5DC3, SLC35E1, HDLBP, PCYOX1, DEPDC7, ST7-OT4, SLC12A8, TCP11L1, NHSL3, CCDC163, AGO2, NAALADL2, ALS2, ATP2B4, CDHR3, ITFG1, ZBTB8A, SIX4, FOCAD, SLC2A13, FAF2,
HOOK3, RAB3B, DNAJC3, AFF4, USP9X, ARSK, ZNF714, CUX1, LNPK, DNAH14, B3GNT5, PKD2, PCSK1N, ARHGEF4, GARIN5A, GREB1, POLR3B, HSPA13, TMEM67, SELENOI, ACACA, HSDL2-AS1, SBF2, AGPAT1, FAM131B,
NCOR1, BNIP3, RHBDL1, ZNF774, SPEF1, RPN2, TP53BP2, BAAT, DCTN4, NUDT11, SPMIP6, SMAP1, SYN1, TECR, NIPAL1, ECPAS, WNK1, RPGRIP1L, VAX2, DIXDC1, SLC17A7, NUCB2, GCAT, SNX13, RGPD4,
PLEKHA8, USP30, PIGN, CCDC181, AKNAD1, XRRA1, DGKH, GALNT2, PATL1, ASIC1, GPHN, PRSS12, SLC31A1, PGM3, RELL1, DHCR7, ZNF609, HYOU1, CASTOR2, SLC44A1, POMGNT2, COG1, ZYG11B, ANKUB1, ZNF326,
TUBGCP4, SEC63, IRGQ, PEMT, YIPF6, ZNF713, IRAK1BP1, GXYLT2, TMEM63B, ALG11, ERMP1, AQP11, RTN3, GAN, CELSR2, PLCD4, SSR1, NCOA6, HUWE1, B4GALT4, CNOT4, PARD6G, LNX1, BRAF, FRS2,
LARP1B, SRSF12, PPP2R5D, ACSL3, ASAP2, MYO9A, TMEM184C, CILK1, HEATR5A, EMC1, ARCN1, DUSP16, TOX4, BBS1, SNAP47, KLHL23, USP46, MAP1A, TCTN1, DNAH6, VEZT, SLIRP-OT1, AACS, IGF1R, FAM177A1,
CDK6, OTUD7A, CSRNP2, CDKL2, MAN1A2, FAM182B, SOCS6, DNAH7, STT3A, BSN, CFAP263, DHDDS, SMC1A, ZNF629, LMTK2, PLS1, SALL2, FAF1, ACVR2B, CLCC1, KLHL13, ICA1L, CAPN8, PAX8, ATP9A,
NBAS, ADGRV1, TMEM221, CLOCK, PTGR2, GPSM2, TCAF1, TAOK1, SLC25A15, ZBTB43, UBE3B, CS, OCRL, PTCD2, LINC03040, PTP4A1, TLN2, RSPRY1, CKAP5, SLC19A2, GGN, PRKCI, FGFRL1, MACROH2A2, RAB23,
GLCE, REEP2, GREB1L, CLCN3, MB21D2, ADNP2, DCAKD, QSER1, SLC3A2, TUBB2A, PLEKHM3, TRIM16, PTCH1, EBLN2, FERMT1, SKA2P1, GTF3C4, SUPT3H, COPG1, STXBP4, FAM120A2P, CPLANE1, CHURC1-FNTB, PRKAR2A, CREB3L2,
MATCAP2, SARS1, GRAMD2A, VPS26B, SYNJ2, EMC3, GSK3B, ST8SIA5, CRPPA, POFUT1, XPO7, TMTC3, FAM222B, PANX1, PALS1, NECTIN3, FANCC, DHX40, TLCD3A, LANCL2, TJP2, COPA, CNIH1, SLC35F5, LRP12,
LIMS4, C3orf52, FAT1, TMEFF1, TANC2, SKIL, CDON, RCOR2, KIAA1191, FEM1C, FTO, RGPD8, PIERCE1, FGGY, TEKT2, ARSB, DHRS11, GDE1, GPATCH8, ABL2, KIF3C, MSANTD3-TMEFF1, PAK6, SLC1A1, HECTD1,
PNMA2, P4HA1, COX10, TMEM253, FNBP1L, ACVR1B, UGGT1, PRKAB2, PLCXD2, KIAA0825, GTF2IRD1, PIGT, LPP, USP2, GSPT1, MARVELD2, AGAP1, AKAP6, DNAAF8, MINDY4, MAP4K3, SLC13A3, LRRC28, ZKSCAN1, FNDC3B,
MIB1, TM7SF3, SH3D19, ABCG2, DUSP4, SOCS7, LNX2, RCOR1, DNAJB1, SERINC5, TOR1B, SAMD15, IFT22, SAP130, KHDRBS3, CDKL3, IFT70A, BPTF, HMGA2, TRIM16L, KCTD14, OSBPL6, OTUB2, FITM2, CITED1,
UGGT2, NOS1AP, YY2, CLTRN, IL17RB, SLC7A1, RALGAPB, PTGFRN, RNF182, EXPH5, HBS1L, ZBED6, STOX1, CALU, SVIL, KANSL1L, ALG10B, TMBIM6, CRY1, DMGDH, BLTP3A, IPO5, NAV2, APLP2, PGAM4,
WDR35, DNAI7, MED14, GTF2H2, FAM168B, ANKRD50, DRP2, BBS4, CCDC74A, FAM8A1, CKMT1A, HMGCR, ZNF106, PTPRK, PAIP1, SEC24A, STRN, RET, RAD54L2, VN1R1, MAGT1, TMEM185B, NEK4, PCNX4, APP,
PGM2L1, ZNF426, XYLB, RALGAPA2, TNKS, GGCX, ERGIC3, PREP, PREPL, MBOAT2, YBX2, TOMM20, SCN3B, NT5DC2, DDR2, MGST1, HELZ, UBFD1, MED13, CLCN5, NR6A1, TM9SF3, SPIRE2, PHIP, CDK20,
ARMC9, LMAN1, ZNF621, LRRC8A, CXADR, DPF1, AP3B2, ZNF878, IQUB, ERV3-1, ENTPD5, BMPR1A, GET1, ERFE, KHDC1, TIMM23B, TPTE, GORASP2, GPR135, GOLGA4, DONSON, MLF1, STK35, DDB1, SESN2,
KIAA0319L, IGSF3, DENND2C, SESTD1, KIF13A, SYDE2, TAF7L, THAP10, EI24, LRRC59, ATG9A, SLC41A3, VKORC1L1, DNM1, ABCD3, CELF5, ZNF778, APC, PRR14L, CGREF1, VAPB, SEC61A2, SLC67A2, ALDH1L2, SH3BP4,
NDUFAF2, ABTB2, TUBB3, NSDHL, PARD3, MFSD2B, ACBD7, YIPF3, PTPDC1, GLG1

Set: Spleen
A highly vascular ductless organ that is located in the left abdominal region near the stomach or intestine of most vertebrates and is concerned with final destruction of red blood cells, filtration and storage of blood, and production of lymphocytes. (BRENDA Tissue and Enzyme Source Ontology, BTO_0001281)
